regulation of biological quality
Homo sapiens, Harmonizome dataset GO Biological Process Annotations 2015

Any process that modulates a qualitative or quantitative trait of a biological quality. A biological quality is a measurable attribute of an organism or part of an organism, such as size, mass, shape, color, etc. (Gene Ontology, GO_0065008)

Link: http://amigo.geneontology.org/amigo/term/GO:0065008
Set type: biological process

Genes (2702):
NOX3, GRIK3, NOS3, LRRTM2, NR5A2, SLC4A4, ARPC5L, PPFIA3, THBD, KCNQ1, GCC2, ATP8A2, ABCB7, CNOT6L, AKAP10, CAPN3, PKHD1, EDN1, CHRNB1, FGR, WIZ, HNF4A, DLC1, MKLN1, SLC7A8,
GDNF, NF1, SCNN1A, CARMIL2, FCER1G, FYN, LCN1, BMP2, RXFP3, APTX, PDK2, CABLES1, XIRP1, PAPSS2, POPDC1, PCID2, MTF1, GAA, DEFA4, AKR1C2, ADGRF5, TSC2, SLC7A11, TEP1, NPY,
MMP1, BTRC, EDNRB, PTGS2, ATP6V1D, EIF4EBP2, VPS45, HSP90AB1, PTH, CCK, SMARCA4, ADRA1D, CRTAP, KCNJ8, PLCB3, HAAO, ACTA2, BICD1, SCN11A, EHD3, LPAR3, DGKD, POLD3, NF2, AVPR1A,
KCNH2, HNF1A, PPARG, PDGFRB, DSP, EPAS1, DDB1, APC, CKB, DHX9, BAX, CYP4F12, KIF2A, PRKCQ, GPR12, GLRX3, SLC4A11, NMUR2, ATP6V1F, SCN7A, MTCH2, UBE2B, UTS2R, PRIM1, HOXA13,
HEXB, LAMTOR1, CXCR4, GJD2, KCND2, CDH23, NUBP1, VKORC1, ERFE, XBP1, LDB1, CSNK1A1L, STXBP5L, CA12, ALDH1A3, HTN1, C7, TPO, DACT1, TXNL1, ACSM1, SERPIND1, VEGFD, ANO7, IL1B,
GPIHBP1, SRD5A3, EPB41L3, KL, BCL3, DNAJC16, ADH4, SYTL3, NPPB, ANXA7, PLAUR, AGT, NPY2R, IMP3, MYL4, SUN2, PDE6B, VCL, SSH3, PALM2AKAP2, HAX1, LCK, SHANK2, SYN2, IFNA8,
HDAC3, KCNQ3, SLC30A8, FAF1, SLC26A5, E2F1, RBSN, CATSPER1, ADCY4, ACHE, RNLS, ATP1A3, KCNIP2, FOXE1, NBEAL2, ATP2A3, EPHX2, HSD17B1, PLK1, PRKAR2A, TNNI3, BRSK1, TARDBP, P2RX7, ERAP2,
PLN, POC1B, AKAP9, USP19, CTC1, NLGN4X, CHUK, HSD17B7, SCX, CACNB4, CYP1B1, RASGRP2, TWF2, TXN, JAK2, SERPINA1, DDAH1, MUC13, LRP6, HTR1D, SFXN1, PARVA, NPY1R, SART3, TXNDC15,
HRNR, SLC22A4, FGG, PABPN1, CHRM1, CYP26A1, ZNF207, HSD11B2, FOXO1, PVALB, PREX1, SEMA3E, WEE1, F2RL1, RAC2, MBL2, CSF1R, SLC22A12, NPR2, TPT1, RHAG, DDO, ANG, BUB3, CACNG2,
ITGA10, FGD2, SLC26A4, SMPD3, COG3, CCR3, WWP2, RET, GNAI3, PPFIA4, INSR, S100A9, TACR2, HGF, TPCN2, ANK3, EDN3, NCKAP1L, TLN1, LRAT, GAS2, ATP6AP2, MBD5, CDC73, PDE3A,
FZD4, GAL, SYT5, SNAPIN, IARS1, F2RL3, RHOJ, CYP11B1, QKI, F9, ATG14, MYH10, TP53, HBE1, GLUL, TAOK2, YWHAZ, RCOR1, PRKG1, CSF3, GPAA1, SOAT2, ORMDL3, TAF11, CLN6,
PLSCR1, TUBA4A, LIG1, CHRND, KCNK7, GPR88, PIK3R6, ARPC2, DOK2, ACACA, ESR1, VRK2, CYP1A1, HOMER1, CFTR, CUBN, RAB39A, STX4, PAX6, KRIT1, DTNBP1, BAG4, TRDN, LAMP1, RAD51D,
PARK7, BHLHA15, IRS1, MAPK8IP2, IFNA6, IGF1, CYP4F11, BAIAP2L1, CIT, SLC25A33, POTEJ, BBS10, TFRC, GOLPH3, NNT, SEMA3A, IFNG, AKT1, AQP3, FGFR4, KIF26A, LHB, KIF18A, GNA13, RAP1B,
CA2, AZGP1, IRF1, CYB5R4, XDH, AKR1C3, PDPN, GNA11, TRPM7, S100B, SNCA, MPV17, PECAM1, SGPL1, DRD5, SERPINA7, POLE, CRHBP, LMOD2, NCOA5, PRKCZ, HK1, PCK2, OTC, SEZ6,
CPN2, PPBP, ITGB1BP1, F11, FLG, WDTC1, PRKAA1, ZG16B, ADH7, GHSR, KCNH1, FHOD3, ESAM, ALDH2, GUCY1B1, SEH1L, DCLRE1B, SIRT1, RDH12, WDPCP, PLSCR2, CACNA1E, CYP7A1, DIO1, SUPT7L,
PLCE1, GRIN2A, RPH3AL, ACE2, USP2, BSG, PID1, NPTX1, SLC4A8, EHD1, TTN, ARF6, PLPP3, CD47, NOS1AP, MIA2, MUC17, NOL3, HRG, ARL2BP, BCAP31, PDE11A, SEPTIN7, FIS1, SAA1,
DNLZ, KHDRBS1, LMAN1, PFN2, BRF1, CDC42SE2, ALDH1A2, TPM1, CTSK, KAT2A, LTF, COLQ, EYA2, MAG, FBXW11, TMEM97, HPS6, CELSR2, CYP11A1, ADCYAP1, ILDR2, MYH6, GRIK1, A2M, ATP6V0A4,
CACNA1I, HOOK3, WDR48, SNTA1, PTPRN, SLC22A3, LRRC8A, G6PC2, NLE1, JPH4, CHD1, ALDH1A1, PYGL, CPLX2, SFN, SYNE1, COL1A1, MSTN, SYT11, YBX2, POLD4, RHOB, PLEKHA1, TFPI, TLR2,
DLD, C9, ADCY9, TEX14, JAM3, IFT88, BCO1, TSC1, CD177, SLC24A2, SNAP23, GPAT4, PTPN1, MAP3K1, CD59, LCP2, SLC8B1, LPAR1, PMAIP1, TRAF6, LY6E, ATP13A4, VARS2, SMARCB1, NRXN3,
RHOT2, PRLR, GNB3, ADIPOQ, VAV3, RIC3, MYH14, GPRC5B, GNA14, CALU, HSPB1, KIF5B, SELENOS, RAPGEF2, HSD3B1, MELTF, POU2F3, IDUA, FITM1, CRY2, CXCL13, BID, SYT1, PTGS1, RFC2,
C5, CDC42EP4, HTN3, DEDD2, ADD1, PAH, CGA, TNFAIP3, PDE10A, PPP1R3G, FYRD1, TMOD1, AKR1C4, PTX3, CHRM3, ITGA4, KDM1A, APOB, SNF8, UCN, DPM3, CCDC88C, POLA1, MMRN1, DBH,
MIP, HNF1B, P2RX2, ATP2B2, DCD, PDE5A, TUSC3, GHRHR, ADRA1B, HTR2B, PDIA5, ANXA2, KDELR3, TNFSF11, ADA, NPPA, RASGRF1, WHRN, GALR1, RRAGA, SCO2, DRD1, CCSAP, PTPRJ, PICALM,
KNL1, JAK3, JUN, F2R, SPECC1L, CLCN6, F5, CCL13, P2RX4, SLC16A1, PRLH, SERPINC1, PIK3R5, NOS1, DAG1, HRAS, TRIOBP, SHISA9, ECE1, P2RY2, WNK4, PTHLH, APOM, DHRS3, PDZD11,
GLRB, SLC12A2, ZFP36L1, CD52, ZSCAN4, GSR, ATP8B4, ALS2, SYT4, TRIAP1, CLEC4M, CCNB2, SLC6A3, TMEM123, MYL3, ATP5F1B, CLN8, PDE9A, PIK3C2A, VAMP5, RBP4, KDR, LIPC, PRDM14, PLA2G6,
DHPS, DSG1, CRHR1, SYT2, CACNA1D, SLC4A9, MT2A, VAMP2, FASLG, KCNE3, ACADVL, ATP11C, ADM2, HPX, CAMK2B, KCNH5, CRTC3, CXCL12, JCHAIN, NAIF1, BCL2, ABCA4, ERO1A, COG7, ITGA6,
IFNA7, LYZ, NEUROD2, AKAP6, KCNK17, RAD51B, NAPG, MECP2, PTPN6, ABCG1, SLC22A9, CYP4A11, RACK1, SCN9A, ATP12A, CPLX3, GJC1, APLNR, RPS6KA2, CPQ, CNGA4, PRKCE, FDXR, RFC1, MANF,
ARRB2, PDIA2, F10, DAGLA, ATP9B, MLXIPL, ACAA2, SOX17, APOA1, FFAR4, ATP9A, SEMA4D, PIK3CG, UGT1A3, CTSZ, AQP5, PBLD, LEFTY2, AURKC, CHRM2, SGK1, SCARA5, DEFA6, SOX8, EXOC3L1,
SLAMF8, NPTN, CSN3, GNAS, CAPZA3, SLC9A4, FEN1, NME8, C1QTNF3, STXBP1, MAFA, CACNB3, CACNA1H, SNAP25, PTPRC, ADCY2, FURIN, STAT5B, SCT, KIF15, PEX6, TBXA2R, MET, LRRK2, HEPH,
IKBKB, PEX11B, RAB20, WRN, CAD, HMOX2, PIAS3, FGGY, GP5, MYO5B, RAB11A, GNAI2, SLC6A12, RDH10, RPA3, F13A1, ZFPM1, KIT, MYO10, KIRREL1, RPA2, RHOT1, MME, WFS1, ICAM1,
ZNF830, TRPC7, CSNK1G3, BAMBI, PIK3R1, ZNF236, GAS7, SMAD2, ACD, GPD1L, TMBIM6, ERMN, FOXP3, AQP6, TFAP2B, ADCY8, NALCN, PLIN5, NAPSA, F13B, B4GALNT1, FGFBP3, FOXA3, GM2A, TXNDC8,
PTGER3, BNIP3, ATP10A, BAIAP2, GATA5, CD244, IGF2BP1, ACVRL1, LIPG, CSRP3, ACTB, PPT1, NUP155, UTS2, TMPRSS3, KLC1, SERPINE2, ZNF675, INPP5D, SMAD1, PPP1R13L, LIN7C, KLK6, CD48, GNAQ,
YBX1, MYO5A, SLC9A2, ITPK1, IFNA4, IL2, CACNA1S, HRH1, ATP6V1E2, AQP9, RTL10, PSEN1, SLC22A5, DSG2, FTO, NFATC4, TGFB1, GFAP, SERPING1, CDK5, NLGN3, TTPA, PALM, PINX1, ATP1A1,
CEACAM8, CD7, CCDC47, TBC1D20, DEPTOR, SUN5, SLC7A5, STAT1, HSD17B8, PDIA3, ATP2B1, AACS, XIAP, TRPC4, KCNJ2, NPFF, MTM1, HBG2, MAOA, CPE, CCR4, SPTBN1, ATP11A, IFNA21, TACR3,
VEGFB, MCHR1, CP, ACTR3C, PYCARD, MCUB, CTNNBIP1, ANGPTL8, DGKI, NTRK2, ZNF639, RFC4, F2RL2, ATP2A2, WAS, FABP4, KDELR1, ABHD6, TERF2IP, CNTN4, COL9A1, HYAL2, AVP, PDE6A, KCNH4,
TMOD2, UVRAG, RNF207, AP3B1, VAMP8, ALOX15, NOX4, PCSK7, GRXCR1, KIF3C, NFKBIL1, FGD1, HPS5, MUC4, H3-4, ATP1B1, RENBP, SYT9, GNAT2, NCALD, PRKCA, ATP6AP1, APRT, XRCC5, SLC7A6,
HMGA2, EIF2AK3, CRYM, CNGB3, CORO1A, GPX1, ITGB3, CDC50A, P2RX3, CLCN3, GOPC, FBXO7, CCND1, SYTL1, PLXNB2, ITPR1, RDH5, TRPC5, SRF, CD63, BDH2, CFAP410, PTK2, APOC4, MCOLN1,
TNR, HP1BP3, PDGFA, PTCH1, GTPBP4, PDE1A, TRPC1, PLAT, IFI30, FES, SERPINF1, LPAR2, DOC2B, ADCY3, S100A12, CIDEA, PRKACB, CAV1, NPC2, SAFB, CLN3, TTBK2, CAPZB, CYP21A2, EIF5A2,
SUFU, KCNK10, ASPH, SLC34A3, ATXN1, HPS4, SLC40A1, BDKRB2, C3AR1, PHF21A, CDK4, STAT5A, RIMS2, ACVR2B, SRGN, ADRA1A, PRR16, FER, SIAH1, PTEN, SYNGAP1, KCNK15, CUX2, CDO1, TMSB4X,
SLC44A4, SLC1A6, CCL8, CALCB, RIMS1, MPL, THPO, TNFRSF1B, PCSK1, PRR4, AGTRAP, GUCY1A1, RAC1, LAMTOR4, TNFRSF13B, SLC25A37, KIF3A, OXT, STX1B, SYT8, CYP11B2, CNGA1, ANGPT4, SYT17, CD34,
RGN, CYP26C1, ANO6, SLC66A1, GNAI1, STAU1, PLG, UGT2B7, SYT13, ATP6V1G3, PIF1, DNAJC5, ACE, NLRP5, BNIP3L, DIO2, MGLL, SLC11A2, CD209, LST1, SLC18A3, AURKA, TLN2, NIN, HSD17B12,
HSD17B4, PLEKHH2, C1QBP, SCNN1G, ACTN1, ZC3H14, POLD1, PSEN2, TESC, DVL1, CARTPT, PLA2G12B, FBXW7, ARPC3, ATP10D, MED1, CYFIP1, SPART, INPP4B, DSTN, COL1A2, STRAP, ALOX12, NPC1, ITGA1,
INF2, SPTBN2, TAC1, CNNM2, FAM20A, AXIN2, TFAP4, IGF2, ARAP3, RFT1, GSN, GIGYF2, VRK1, HEBP2, SIPA1L1, MEX3D, PRKAR1B, GJA1, ACO1, SLC16A8, DGAT2, NDUFS1, GSK3B, SHANK1, PPP3CB,
LARS1, ATP1A2, SULT1E1, TXNDC16, FMN1, ASPM, PPP2R3C, CIAO3, SLC7A7, CAP1, PRKACG, P2RY1, PIK3R2, ITGA3, MUC6, ADCY1, GRB7, TOPORS, PF4, ADH5, TMEM64, WNT7B, SPX, AGTR1, GPAM,
TFF1, PLEK, FBXL5, ID1, RICTOR, CRY1, CFL2, PXN, GLRX5, ABCA2, TIMP1, PTGES3, DAPK3, AIFM1, PAIP1, TRPM1, SLC6A11, TMX2, NTRK3, GRINA, WASHC1, GHRH, HTR7, H1-5, CBX5,
RAB1A, CAPZA2, ATP2A1, TESMIN, BRPF3, UPK3A, SLC17A7, STX1A, AVIL, DRD4, KCNH7, GAD1, SERPINB9, PRDX3, DRD3, AFP, SYNGR1, ATP7A, ASPSCR1, SOD1, TC2N, PALMD, HK3, DHRS2, KCNH3,
EGFR, F12, DUOX1, ISOC2, PIK3CA, CD2, TRIM21, ADRB1, LEP, HRH2, SGCZ, SHROOM3, SFXN5, SCARB1, KIF2B, SLC39A4, IL31RA, PARP1, CPEB3, KCNMB2, SLC9A6, GNAT3, LNPK, ATP6V0E1, PRELID1,
SLC4A3, SOD2, FN1, GRIK2, PINK1, PIGR, RFX6, SMAD3, PPP1R1B, GNLY, CPSF4, ATP6V1B1, ECE2, HBD, ATP6V1A, PDE4B, PPARA, PANK2, KIF5A, TMOD3, GAK, ERAP1, E2F4, PDE2A, FLOT2,
MICU2, SLC4A1, SLC31A1, RAD51C, CFAP20, SESN3, ERCC4, TCIRG1, EP300, G6PC1, CYP4F2, PKP2, ANO9, RYR3, MYADM, SMAD7, ARPC1B, NRXN1, PABPC4, SCN4A, PTGES2, NR5A1, CLIC4, FLT3, FGD4,
SWSAP1, PRPF40A, ACTR3B, AMPD3, TACC3, IER3, NSMF, HEG1, CARHSP1, GLRX2, SULT1A1, STEAP2, DIAPH1, SCIN, PDXP, MFN2, CFDP1, SLC12A1, SLC46A1, RELN, CDC42EP5, SLC26A6, TNIP1, PLCG1, AMPD2,
DTD2, HNRNPA0, TMEM165, PML, HCN2, VPS13C, MALL, BAD, JAM2, ABL2, HSPD1, ARHGAP15, FSHB, SYTL5, UGT1A1, YTHDF2, VWF, EGR1, CNTN2, SLC6A1, AQP10, BAK1, VGF, TRPV4, PPIF,
NPHS1, ATP6V1E1, NHERF1, KLKB1, GUCA1B, IRAG1, HCN4, PIK3CB, TENM1, SLC22A1, CCR7, PRKCD, SLC2A4, JUP, MUL1, VAPB, SIN3A, SRC, ATP6V0A1, FBXL3, HOXB6, DNAJC10, BCAR1, SNX19, FTMT,
FGF2, PPFIA1, RIN1, JMJD1C, PRLHR, FDX2, XCR1, NEO1, EPB42, MYH7, HSPA8, GBA1, MIEN1, SLC26A9, CXCR2, SLC4A2, CCL24, OPRM1, POLE2, CALB2, SLC46A2, MYL12A, NETO1, PHIP, PIP,
NDN, MDM2, TMEM79, RB1, RAB38, CCL28, CEACAM1, KCNK12, HAS2, FGF10, VASP, CCR6, OPRD1, ADM, TGM2, TXNDC11, FGA, NMB, KCNA1, RHOA, YWHAE, OPRL1, TMPRSS6, SH3BGRL3, UPRT,
ADCY7, SLC22A2, TNFRSF13C, SLC12A7, BDKRB1, LMOD3, S100A7, BBS2, KIF23, SLC38A1, CHRNA9, MT1X, MAFK, KCNC2, IRX5, TMF1, TP73, UMOD, SLC8A3, APBB1IP, BDNF, NCF2, BBS1, CD58, RAF1,
SP100, BACE2, YWHAB, CEACAM6, PCSK6, SP1, FBN1, KCNMB3, KRT1, TXNDC12, LRP5, CHGA, RIPK3, SLC18A2, PARVB, LPCAT1, RARG, S100A13, BCL2L1, ABCG8, ITGA2B, STOML2, NFE2, ACTR2, TCF3,
SERPINA10, NUS1, CYP3A4, DHRS9, GCM2, KRAS, SDR16C5, APOBEC1, GRIK5, PRKDC, SV2A, ITPR3, CHAMP1, BSCL2, CD38, RC3H1, BPIFA1, F7, COL14A1, NR2E1, CCKAR, SPAG4, MYLK3, IFNA10, LARGE2,
CNIH3, TSPAN1, NR1D1, POLR2M, SLC30A1, PICK1, AURKB, CD40, SLC12A4, SLC35G1, NGF, HNRNPC, SNPH, CRTC1, KCNK18, TEK, SLC24A4, AQP11, STRIP2, PIK3CD, DEFA3, DICER1, CAMP, YTHDC2, GPX2,
ZSWIM7, NME9, ANK1, NOX1, SERPINB2, KCNMA1, SLC17A6, FITM2, KCNK6, ELAVL1, PYY, GCNT2, CDK2, SCN4B, CD24, KEL, ARPC1A, METTL3, SLC4A7, CDC20, NOD2, IREB2, ERN1, MAFG, FLI1,
MKKS, INHBA, GALP, TTR, GHRL, CHST3, LIMA1, MYLIP, PPIL2, NTSR2, NISCH, SNW1, SLC16A3, CDK16, ANK2, TPP1, VRK3, ALDH8A1, ANXA1, DOCK1, SCN1B, FGD6, CLASP2, RDH11, ATP6V0E2,
EVL, IGFBP5, SUN3, BRS3, CTNNB1, C5AR1, KIF2C, ATP7B, DBN1, HNRNPU, CAMK2D, CDC42EP3, ZBED3, VPS54, DDR1, ARRB1, MYB, P3H1, NKX2-3, KCNK1, CSNK1G1, MYH9, CCL26, SMC6, PRKAA2,
KCNE5, VEGFC, TIRAP, LRRK1, HCRT, IL10, SMC5, CEP20, NCDN, ABCA12, SYN1, ALDOA, TTBK1, F8, ACP5, TCF7L2, CLIC1, KIF4A, HRH3, HRC, SYN3, STARD5, OR51E2, PLCG2, GPR3,
IL1RN, SOX4, MC4R, MTMR2, RAB3A, GOLGA7, PRIMA1, VPS13A, STC1, KIF4B, CD9, BLOC1S2, GJA5, PNPLA2, AKR1D1, THRAP3, CIB2, GLRX, MDM4, FDX1, SLC9A7, DMTN, SCUBE1, COMMD1, NCK1,
KDF1, PRKG2, CERT1, DLG4, UGT1A7, REN, RAPGEF3, MCUR1, ADRA2C, STC2, ACTG1, POPDC2, NBN, RHCG, GCGR, SPIRE1, PTPN11, GUCY1A2, AIFM3, AHSP, RACGAP1, SSH1, IFT46, CHRNA1, GRIN2C,
RASA1, CCR2, THEM4, RNF149, F3, RHOQ, PDGFRA, C1QTNF1, SPOP, RIMS4, GIP, RBM24, P4HB, LIPA, JAML, SLC12A5, HIF1A, RAB5A, ACSM2A, GPR21, TSPOAP1, HTT, RAD50, SCG5, HDAC2,
S1PR2, BCO2, STATH, TAF9B, YES1, KCNJ11, UNC13B, ABL1, ATP1A4, MRAP2, NAALAD2, VCAM1, CSF1, SLC11A1, NEDD4L, SCG3, NSMCE2, GLS, SSH2, GNG2, NPR1, APOA5, BTBD9, DRD2, CCL15,
RASL10B, BAG3, KIFC1, ALAS2, APLN, FBLIM1, RFC5, OXTR, RAB8A, CSN2, DGKQ, KCND3, CELF4, TERF1, F11R, ITGB1, SEMA4A, UCP2, SH2B3, STRA6, NLGN1, DNA2, CTTN, GLRA1, WDR36,
CDC42EP1, MT4, ATXN2, MYD88, RHOU, ATP5IF1, RPTOR, DGKB, PCSK5, SLC3A2, GCNT4, ATP6V0C, ATM, MAFF, VARS1, STXBP4, TERT, TLR9, ZBTB18, METTL14, THBS1, CASQ2, RAB11FIP5, PEX11G, RORA,
GGCX, PROS1, TNF, ARHGAP5, YBX3, NDFIP1, BTK, CHRNG, FFAR2, LAT, HPN, WNT9B, SOX9, CTSH, TMEM266, ABCG2, IDE, RAB22A, SYT16, CSNK1D, KIFAP3, RTEL1, TAFA4, EPHB2, BCL2L11,
ITGAL, MAPK3, CAMK2A, EGLN2, CCAR2, SFXN2, PDK3, BEST2, CXADR, STIM2, PPAT, CDC42EP2, CLASP1, AKR1C1, HSP90B1, AGR2, VAV2, CALB1, TUSC2, FGD3, CASP3, LDLR, ZFP36L2, KIF9, NPPC,
SYT3, ENPEP, LRP8, SPTAN1, S1PR1, NCOR1, PPY, CCKBR, IFNB1, GCK, SLC7A10, GRB2, CAV3, HTR2C, FOXB1, ACTN2, RAB11B, ATP11B, POLA2, ZFP36, POTEE, CPB2, SESN2, TP63, TMX4,
RPS5, CHST8, TMX3, ADORA1, MEX3C, PDIA4, TRIM24, C10orf90, MRE11, NEDD4, NFKBIE, SELENOW, DOC2A, RRN3, AWAT2, CIRBP, OMA1, PROC, SLC4A10, UBB, PEX11A, PLOD3, STEAP4, CFD, TPR,
ATP6V1C2, TXNDC2, SFRP4, PROCR, AQP7, ADCY6, USF2, IQGAP2, GRIN2B, IFNA14, DCLRE1C, YWHAH, ZNF219, CACNA1C, RHOG, MYO6, ABCA1, SMDT1, MAPK1, SHC1, CHRNA3, CDC37, USP13, AAK1, SRD5A2,
FLG2, CRTC2, GRM4, QRFP, GNA15, STEAP3, HABP4, FBN2, PYCR1, ITGAV, MCL1, PPP3CA, KLHL10, CATSPER4, QSOX1, ATP6V1B2, TSHB, GRID2, PRNP, GATC, VILL, ARFGEF1, NTS, PDPK1, DXO,
SLC5A5, SRD5A1, HTR2A, SCPEP1, SCNN1B, OS9, SCN8A, CYP26B1, DLG1, FXYD1, DUOX2, MICU1, ERBB4, COPA, RAP1A, VHL, ORAI1, ARAP1, CCL5, TYMS, FOXC1, LATS1, ACVR1C, IL20RB, KCNE1,
ACSM3, PDE3B, LAMTOR5, PDILT, PRKCG, SYPL2, RNF139, BRAF, SCN10A, GCHFR, GATA4, GNA12, GJB6, ANGPT2, DBI, SLC9A5, NCK2, SLC25A28, RAB3GAP1, KIF11, POLD2, BARD1, PTGIR, COMT, CXCR3,
SLC38A2, PRKAR2B, ACTN4, GATA6, SULT1B1, HNRNPD, TXNRD1, FTHL17, NAA15, ATG7, CYSLTR1, EGLN1, PPIA, PAX2, GDF2, CPA3, GSK3A, G3BP2, IL6, LARS2, STAR, IFNA2, EFEMP2, EGF, HTR1B,
LACRT, ITGB2, CNIH2, VAPA, FH, SLC25A27, THRA, PARP3, SELL, SHH, TNS2, ADCY5, DPP6, POTEF, CREB1, RC3H2, STX12, TMSB4Y, KCNH8, SCN3A, PDGFB, DOCK11, CDH1, TMTC2, ASMT,
RPS17, NGFR, ERP44, HCN3, WNT4, CDH3, KLC2, SCN5A, CETP, IFNA5, HJV, CRABP2, PLSCR3, CCL14, GPR6, RYR1, AQP1, RYR2, HACD3, HEY2, IBTK, GIPC1, FGF23, NR1H2, NCOA1,
ARHGEF18, GATA3, CTNNA3, P2RX1, LAMP2, RAB3B, ATP2C1, GPR119, ALDH5A1, SMO, HMG20B, MAPKAPK2, FTH1, SLC6A4, LGALS1, RARA, CAPG, APOA2, VAMP3, ABCC2, FLNB, MXI1, AIPL1, IFNA16, DERL1,
INS, TAF9, ATP8B1, MYL12B, DGKK, SCN2A, ABCC4, ATP6V1G2, KCNMB1, F2, VIL1, IHH, CDC7, JMY, PCM1, SRI, VSIG1, NENF, SLC9A3, SLC39A14, PCLO, APOC3, GLS2, RAG1, MEN1,
SLC26A3, GRIN1, GPI, NCKAP1, DPM2, SCN3B, SH2B1, USP4, MDFI, C4BPB, CCL11, TMC8, HSPA5, TMOD4, RAP1GDS1, PDX1, TGFB2, CPLX1, SLC1A3, TNFRSF11A, APCS, UGT2B4, PLIN2, TMSB10, TRIM27,
PFKM, ALB, SLC30A4, NOS2, GYPA, ITGA5, ZNF385A, BAG6, LYN, PRKCH, MTOR, UTS2B, SH3KBP1, TULP1, CCL19, VEGFA, GRK2, VAV1, KDELR2, RXRA, ZFPM2, SLC39A6, CLDN4, KIF22, TONSL,
EPS8, CNGA3, CHRNE, CPS1, PPIB, PCSK1N, TXNRD2, CYBRD1, TBX3, ANPEP, SYT6, FFAR1, RDX, BLM, ADRB2, MT3, POTEI, ITPKA, CDC42, DISP3, STK11, RFC3, SLC7A9, LIN7B, MCU,
FOXC2, ABCG5, UGT1A8, STARD3, YWHAG, PDE1B, AKR1B1, SYT14, IYD, SNAP47, CCL7, GRB14, MAPK14, CAMSAP3, SLC25A23, HTR4, A1CF, IRS2, AXL, CHMP2B, SLC34A1, CLN5, CHEK2, RASGRP1, ELANE,
STX3, SEMA5A, KIF3B, PROK2, ANKRD13C, SLC30A5, CST4, SELENOH, PRKAR1A, HPS1, PRL, FMNL1, UNC13A, TRIM71, SYT7, QSOX2, TAF3, B2M, CHRNA6, OLR1, MYBPC3, SKIL, CCL2, SOS1, AKT1S1,
FADD, ARL2, PEX14, STXBP3, NRAS, ARHGAP21, ATOX1, PCK1, ATP6V0B, ARMS2, SGO1, SLC25A36, C2CD4A, ATP8A1, CCL21, CHERP, PSMD10, P2RY4, ANKRD11, USF1, NFKBIA, CCL3, CHRNB2, RNASE7, FABP3,
LDB2, SPIRE2, KCNK3, PPARGC1A, SYNE3, CALCA, CSNK1G2, NELL2, SERPINA5, CACNA1B, LIN7A, CSK, ACTR3, GP6, ATP6V1C1, PIEZO2, NRXN2, CATSPER3, CCR1, KCNN4, HSD3B2, EDN2, APOL1, SELE, CACNA1A,
NPC1L1, ATP10B, ITPR2, PLXNB1, SELENOT, SPARC, GPER1, NRIP1, ACADL, ENTPD1, KNG1, IQGAP3, FKBP1A, SCGB1A1, TADA3, IARS2, RGS14, RPS24, DOCK8, IMMT, ANAPC2, FOXA1, ATP2B3, VPS13D, HCN1,
PKD2, KCNK2, SYTL2, SUN1, EIF2AK2, ITGAM, SELP, TSC22D3, KCNK4, SFXN4, PKD1, CD36, NOCT, CD84, CHST9, AARS1, PAK3, MSX1, COCH, RPS9, ASGR2, MTSS1, PIM2, ATG5, RPE65,
PRIM2, GRIA1, CPEB1, CLDN1, GAS6, ITGAX, ABCB6, PABPC1, PTK2B, FOXN1, TFR2, TAF8, RAPGEF4, ID2, PDCD10, BCAT2, CUTC, ARF1, ARC, SYK, CFL1, CAPZA1, EDNRA, CTNND2, IL1A,
ARRDC3, USP3, ATP6V0A2, TNFSF13B, POMC, JPH3, ANO1, PEX2, KCNK13, MYC, FGB, AQP4, WDR1, COL2A1, RB1CC1, TRPV5, PLAU, DKC1, KANK1, LEF1, FANCC, RPH3A, ATP4A, RMI1, PRCP,
ADORA2A, STEAP1, APEX1, CARMIL1, ATF2, KCNH6, LPL, TNIP2, SLIT2, KCNA5, SLC9A9, CACNA1F, SLC32A1, BTC, LIMD1, CMA1, ITGA2, DHODH, HERPUD1, HFE, LRTOMT, LTBP4, SYT12, CLU, CUL5,
ANGPT1, OAS1, RAB11FIP2, ENPP4, IFNA17, GOT1, FMNL3, RAMP2, CDC37L1, CALR, SORL1, RIMS3, KCNK9, GRM1, VIP, INPP5K, HDAC1, NPR3, GTF2I, PRDX4, KLHL3, CYP17A1, AKAP1, P2RY12, CCL23,
ASIC2, MC3R, ARL6IP5, PC, NLGN2, BICD2, POT1, GAPT, ADRA2B, AZU1, IRF2, LCN2, SSTR5, KCNK5, GAD2, KCNE2, UGT2B11, PRKCB, CD4, HSD17B3, ALOXE3, GP1BA, STN1, RDH8, SYT10,
DGKG, ADORA3, LARGE1, TNFSF14, CHRNA4, GALR2, NAA16, MLST8, TXNRD3, PDE4D, KCNJ1, GCH1, IL7R, CHP1, CATSPER2, GCLC, ABCB5, GP9, TMX1, EZR, CSNK1A1, BMPR2, CRH, ADAR, DOCK6,
MTNR1B, SCN2B, GLP1R, CEP43, ANO3, LDLRAP1, ATP6V1G1, FGD5, MUC2, SPTB, DGAT1, GRID2IP, SLC29A1, PEX5L, UMPS, CCR8, C2CD4B, WASF3, ATP8B2, TJP2, REST, CER1, ATP8B3, C15orf62, TXNDC9,
TET2, NEFL, KCNK16, CHRNA10, PEX19, TH, ALOX12B, HTR6, CHMP4B, SIDT2, HCK, RETSAT, PIEZO1, SHROOM2, BMP6, PDK4, CHRNB4, OPRPN, HRH4, CORIN, CD55, ANGPTL4, XRCC6, SLC8A2, PROZ,
TNNC1, LTBP1, VDR, CCR10, ABAT, RPA1, TXN2, HSD17B11, TINF2, STK3, DMD, CREBBP, SLC4A5, CREBL2, KCNMB4, DGKE, HBG1, SREBF1, SFXN3, ANO4, AANAT, SYTL4, DDIT3, THRB, PFN1,
TBXAS1, CASR, CRK, PLA2G4A, STIM1, CDC42SE1, ATP6V0D1, JPH2, PCSK9, KRT16, S100A14, DEFA5, GATA2, DIO3, CTSG, GLG1, PCNA, SPNS2, ZC3H8, TRERF1, EGR2, RAB27A, SLC25A6, XK, SENP2,
SERBP1, IKBKG, SERPINE1, CASP1, TLR4, FXN, SLC9A8, GP1BB, S1PR3, ALKBH7, CEBPA, LRRTM1, BAIAP3, SLC31A2, TWF1, IGSF9B, ATP1B2, SASH3, PDIA6, PCSK2, PLK2, JPH1, ALDH9A1, GNG3, TXNDC5,
TRPM4, CHAT, DGKA, EHD2, MERTK, SFTPD, CDKN2AIP, NCF1, SRSF1, SELPLG, CCN2, DMPK, FOXO3, DSC2, APOC2, GCLM, SLC6A13, CEP57, CCNK, WNT7A, ERO1B, CYTL1, TGFB3, CNR1, TF,
PRKN, TIPARP, SCN1A, TERF2, RASSF2, CYP19A1, RNF5, ADD2, AGTR2, LMOD1, DGKH, DOCK9, DISC1, CEP57L1, CCR5, HKDC1, TJP1, SHANK3, PRKACA, SCO1, DGKZ, AQP8, HBB, CNGA2, HOMER2,
LYST, JHY, PLSCR4, FFAR3, RMDN3, NEB, PLA2G10, ANKRD26, NDC80, ATP2B4, APP, MECOM, TEX15, SLITRK1, FLVCR1, APOE, ARHGAP35, POPDC3, IL7, ATP6V0D2, SYP, SLC30A7, S100A8, NEFM, SLC39A13,
CACNA1G, CLNS1A, TG, SLC9A1, OIT3, HTR1A, ADRA2A, UBE2Q1, SLC22A17, PPFIA2, GRM5, CYBA, XCL1, SLC51B, FERMT2, PRDX1, PDSS2, PIP5K1C, TBCCD1, SYNE2, TRMT10A, AVPR1B, TREM1, UCN3, KCNA2,
DTD1, NEUROD1, TACR1, SELENOV, TAC4, SMG6, TRPC6, SYNCRIP, CENPE, USP33, ARPC5, NEURL1, SERPINF2, GPR55, ITGA7, SPTBN5, TPCN1, CNP, CAMK2G, BBS4, SLC34A2, GIPR, GUCA2B, TRPM8, SIRPA,
TYRO3, TRPC3, ANXA5, BRWD3, GABRA2, SLC5A7, SPTBN4, CCL1, CLDN16, S1PR4, FGF12, SOAT1, CCDC22, PTPN2, MORC3, HK2, CYP27B1, HMOX1, ADRB3, ANGPTL3, NR1D2, AK3, KCNJ10, STAT3, GCKR,
PSAP, AMELX, CCR9, FKBP1B, HSD17B6, SPTA1, CD44, NR1H3, CNGB1, ATP6V1H, WNT10B, MPIG6B, ABCA7, L1CAM, PRTN3, BLOC1S6, FTL, RANGRF, GATA1, AQP2, FECH, FLNA, SERPINA3, SIRPG, CNOT12,
LCAT, NCSTN, TFPI2, CACNG4, GK, SH2B2, ENPP1, CEP350, SLC16A2, GNB1, MEF2C, DAGLB, SLC8A1, HAMP, HIPK2, PTH1R, BRWD1, ATP1B3, RPS6, GAPDH, RAB7A, APLP2, UGT1A9, AVPR2, HCFC1,
XKR8, FAM3B
